# Decreased forced expiratory flow 25-75%

Organism: Homo sapiens
Source: Human Phenotype Ontology gene annotations

A reduction compared to the predicted value of the forced expiratory flow over the middle one-half of the FVC; the average flow from the point at which 25% of the FVC has been exhaled to the point at which 75% of the FVC has been exhaled.

Genes with this phenotype in their diseases (4):
- CFTR (CF transmembrane conductance regulator): cystic fibrosis (OMIM:219700, 15/21)
- TOR1AIP1 (torsin 1A interacting protein 1): autosomal recessive limb-girdle muscular dystrophy type 2Y (OMIM:617072, 2/2)
- TGFB1 (transforming growth factor beta 1): cystic fibrosis (OMIM:219700, 15/21)
- FCGR2A (Fc gamma receptor IIa): cystic fibrosis (OMIM:219700, 15/21)

Identifier: HP:0032359
Synonyms: Decreased FEF25-75%
Parent terms: is a Abnormality on pulmonary function testing
